GO term: ATP-dependent polydeoxyribonucleotide 5'-hydroxyl-kinase activity
Species: Xenopus tropicalis
Database: Gene Ontology annotations
Description: Catalysis of the reaction: ATP + 5'-dephospho-DNA = ADP + 5'-phospho-DNA.
Identifier: GO:0046404
Synonyms: ATP-dependent DNA kinase activity
Parent terms: is a ATP-dependent polynucleotide 5'-hydroxyl-kinase activity
Aspect: molecular function
Evidence codes: IBA biological aspect of ancestor; IEA electronic annotation

Genes annotated directly (2):
- clp1 (cleavage factor polyribonucleotide kinase subunit 1): enables, IEA
- pnkp (polynucleotide kinase 3'-phosphatase): enables, IEA; IBA
